Edg-2 lysophosphatidic acid receptor binding
Rattus norvegicus, Gene Ontology annotations

Binding to an Edg-2 lysophosphatidic acid receptor.

Identifier: GO:0031755
Synonyms: LPA1 receptor binding
Parent terms: is a endothelial differentiation G protein-coupled receptor binding
Aspect: molecular function
Evidence codes: IEA electronic annotation; ISO sequence orthology; ISS sequence or structural similarity

Genes annotated directly (2):
- Grk2 (G protein-coupled receptor kinase 2): enables, ISO
- Rala (RAS like proto-oncogene A): enables, ISS; IEA; ISO
